Organism: Homo sapiens
Source: ChEA3 tissue library, hematopoietic
Content: genes co-expressed with the factor in samples of this tissue

Co-expressed genes (300):
LL0XNC01-73E8.1, TRAPPC11, PUDPP2, PNPT1, SH3RF3, WDR36, TPT1P8, RP11-64C12.9, RASA1, POLR3H, CH507-396I9.7, KLKP1, RPL5P24, EGR4, GOT2P3, MARF1, KANSL2, GTF3AP2, SLC6A20, RP11-498M14.1, RPS26P43, NPM1P29, SPDYE6, F2, RUFY3,
RP11-481A20.8, RP11-126O22.10, AC010886.2, CTU2, AQP7P4, RP11-126O22.6, OR5AS1, AC104634.3, RP11-126O22.11, RP11-126O22.9, RP11-126O22.8, SNN, RP11-126O22.5, SBDSP1, XKR9, UBE3A, PIP5K1C, PRR34, RP11-126O22.4, WWOX, METTL16, CHST6, RP11-126O22.2, PVRIG2P, ASZ1,
LRRN4, KB-1907C4.2, SLTM, KNOP1, EID2B, EBF2, TOMM70, DNAJB13, AARD, AL355480.1, CARS2, RPS20P22, ZBTB20, RP11-3K24.3, NOCT, DNTTIP2, RP11-318A15.7, XXBAC-BCX105D18.9, RP11-126O22.7, RP11-126O22.3, KLF7P1, PAK4, AC009302.2, TFAP4, PCDHB16,
TMEM135, P2RX5-TAX1BP3, CEBPZOS, ZP2, RP11-126O22.1, OR2A9P, RP11-305B6.1, YBX1P3, SLC12A8, FBXO40, BEND3P3, CDH18, FBLIM1, C8G, SETP17, HMGB1P39, TF, HDAC6, HSP90AA5P, CTD-2521M24.4, BTF3P6, SIGLEC11, RP11-329N22.2, RP1-202I21.3, RP11-564H18.1,
RP11-468N14.3, AC010154.2, CYP3A137P, CTB-147N14.7, IGHVII-62-1, FXYD6P3, RP11-627K11.5, RP11-17E15.1, RP11-529J17.5, AC005042.1, AC006499.9, AC007322.5, AC008622.1, AC008641.1, AC011380.1, AC012363.1, AC016734.1, AC018902.1, AC022210.1, AC026449.1, AC055866.1, AC069499.1, AC073130.2, AC091304.1, AC098784.1,
AC104581.1, AC105009.1, AC126407.1, AL049872.1, AL138751.1, AL158839.1, AL356135.1, AP001888.1, CR759815.1, CR847794.1, CT476828.15, CT476828.7, CT476828.8, CTD-2031P19.4, GU182354.5, GU182358.3, HCG19P, IGHD1-1, IGHD1-14, IGHD1-20, IGHD1-26, IGHD1-7, IGHD1OR15-1A, IGHD1OR15-1B, IGHD2-21,
IGHD4-11, IGHD4-17, IGHD4-23, IGHD4-4, IGHD4OR15-4A, IGHD4OR15-4B, IGHD5-12, IGHD5-18, IGHD5-24, IGHD5-5, IGHD5OR15-5A, IGHD5OR15-5B, IGHD6-13, IGHD6-19, IGHD6-25, IGHD6-6, IGHD7-27, IGHV1OR16-2, IGHVIII-22-2, KRT18P53, NMTRS-TGA3-1, RP1-66C13.2, RP11-145M9.2, RP11-157B13.10, RP11-23E10.5,
RP11-324E6.8, RP11-395E19.5, RP11-432M8.4, RP11-435I10.6, RP11-467N20.8, RP11-552E4.4, RP6-166C19.17, RP6-166C19.18, RP6-166C19.20, RP6-166C19.23, RPL41P5, TRBD1, TRDD1, TRDD2, TRDD3, TSPY16P, USP9YP22, USP9YP24, WI2-1043J20.1, RP5-1193P9.2, GS1-388B5.8, AC087651.1, TSPY21P, CH17-184J24.5, RP11-483E23.12,
RP11-536P16.11, AC087499.8, AC063956.1, AC063956.2, RP11-105L10.1, CTD-2057D4.2, RP1-37N7.7, RP13-177J6.1, RP13-177J6.2, RP11-507A3.1, TRAPPC2P9, CT47A6, ELOCP13, CH17-223I5.7, RP11-790L1.3, AP000351.4, CTD-2579N5.4, RP11-42I10.3, TSPY18P, TSPY19P, ZNF408, KRTAP9-11P, RP11-485B17.12, RP11-75A5.1, KRTAP5-14P,
AC006335.10, GU182354.3, DUX4L12, RP11-1236K1.11, RP4-608O15.3, AL135842.1, RP11-153F5.2, VASH2, RP11-492L8.1, AC137527.2, RP11-568A7.1, RP6-166C19.12, RP6-166C19.13, RP6-166C19.15, RP6-166C19.16, RP6-166C19.19, RP6-166C19.21, PRAMEF28P, AC009947.2, REXO1L4P, RP5-1014O16.9, RPS27AP14, RP11-373F14.2, KSR1P1, RP11-932O9.3,
ELOCP5, GU182353.5, SLC25A1P2, RP11-475F14.1, RP1-232L24.5, RP1-209B9.2, RP11-160K17.1, BMPR1A, RP1-138A5.2, GU182355.5, PLA2G12AP2, RP11-657G5.2, RP5-901A4.5, RP11-144A16.4, RP1-107N3.2, RP11-1437A8.7, RP11-23E10.7, AC004386.3, RP11-167H9.1, ELOCP17, ELOCP4, RP11-726G23.8, OR9G2P, AGPAT5P1, CTD-2194M22.1,
RP11-700E23.3, AC007557.5, USP9YP8, CYP2B7P, RP11-521D12.4, GU182352.6, WBP1LP5, RP11-450H5.4, CTC-457E21.7, RP11-468N14.8, RP11-121C1.1, RP4-667H12.4, MTCO3P46, RP11-37O16.8, RBM22P7, RP11-14J16.1, AC007274.5, RP11-148O7.2, RP3-393B19.1, RCC2P2, TAAR7P, MRPS17P3, AC009518.3, TRIM60P10Y, FAM177A1

Transcription factor: ZNF605 (zinc finger protein 605)
